Neurophilin interactions with VEGF and VEGFR
Rattus norvegicus, Reactome, Enrichment Map gene sets

Identifier: 10184979
Note: members projected from human orthologs

Genes (4):
- Flt1 (Fms related receptor tyrosine kinase 1)
- Kdr (kinase insert domain receptor)
- Nrp1 (neuropilin 1)
- Nrp2 (neuropilin 2)
